# HMBOX1 (homeobox containing 1) (part 1 of 2)

Organism: Homo sapiens
Source: UniBind robust binding sites
Method: ChIP-seq peaks with a well-placed motif match, within 1000 bases of a transcription start site; from most of the collection's experiments

Genes with a site, most supported first (5138):
ISG15, AL645608.1, ATAD3B, ATAD3A, SSU72, SSU72-AS1, MORN1, RER1, TPRG1L, AL513320.1, AL365330.1, CHD5, RPL22, RNF207, ENSG00000226944, ACOT7, ENSG00000270330, Y_RNA, RERE, RPL27P3, ENO1, ENO1-AS1, ENSG00000289914, SPSB1, SLC25A33,
PIK3CD-AS2, LZIC, NMNAT1, AL357140.2, UBE4B, AL354956.1, PEX14, MTHFR, CLCN6, RNU5E-1, AL021155.5, TNFRSF8, DHRS3, ENSG00000288927, AC254633.1, CFAP107, KAZN-AS1, KAZN, TMEM51-AS2, DNAJC16, AGMAT, NECAP2, NBPF1, BX284668.6, ENSG00000290122,
MRTO4, EMC1, ENSG00000286064, RNU4-28P, ENSG00000158747, MICOS10, MICOS10-DT, ENSG00000270136, UBXN10, PLA2G2C, PINK1, MIR6084, HP1BP3, NBPF3, USP48, LINC00339, LINC01635, ENSG00000289694, CDC42, ENSG00000285752, HNRNPR, E2F2, ELOA-AS1, PITHD1, LYPLA2,
FUCA1, AL590609.3, PNRC2, SRSF10, MYOM3, STPG1, RCAN3, SRRM1, SYF2, AL031432.4, AL020996.3, AUNIP, AL033528.2, TRIM63, CEP85, DHDDS, ENSG00000289452, PIGV, GPN2, GPATCH3, NUDC, SLC9A1, ENSG00000231207, ENSG00000233975, EYA3,
ENSG00000289576, ATP5IF1, ENSG00000290123, SESN2, MED18, SNHG12, SNORA44, SNORA16A, TAF12, ENSG00000229388, AL360012.1, RNU11, GMEB1, ENSG00000289291, EPB41, AL137857.1, LAPTM5, RN7SL371P, PUM1, ENSG00000229167, AL136115.1, AL136115.3, TMEM39B, AL445248.1, TXLNA,
HDAC1, ENSG00000254553, ZBTB8B, RBBP4, TSLIG1, AL121988.1, ZMYM6, ZMYM1, ENSG00000271741, C1orf216, AGO3, TRAPPC3, MAP7D1, THRAP3, INPP5B, AL354702.2, MACF1, PABPC4, LOC130932201, MYCL, ZMPSTE24, ENSG00000259943, SMAP2, ENSG00000290111, ZFP69B,
ZFP69B-DT, NFYC, AC119677.1, SCMH1, LOC100418723, FOXJ3, ERMAP, SVBP, ENSG00000288955, CDC20, CDC20-DT, KDM4A, ENSG00000284989, LOC107984948, KLF18, ERI3, RNU5F-1, RNU5D-1, RPS8, AL592166.1, SNORD55, SNORD46, SNORD38A, SNORD38B, PLK3,
DYNLT4, BTBD19, ENSG00000290041, RNU5E-6P, EIF2B3, UROD, PRDX1, NASP, ENSG00000289407, GPBP1L1, ENSG00000225779, EFCAB14, STIL, ENSG00000271355, CDKN2C, FAF1, RNF11, LINC01562, TTC39A, EPS15-AS1, EPS15, NRDC, BTF3L4, PDCL3P6, TUT4,
SCP2, MAGOH, MAGOH-DT, ENSG00000230138, IFT25, TMEM59, ENSG00000237453, MIR4422, ENSG00000237352, AL592431.2, AL592431.1, AC093424.1, MIR4711, NFIA, TM2D1, ROR1-AS1, AC119800.1, DNAI4, MIER1, ENSG00000289394, C1orf141, SERBP1, DEPDC1-AS1, DEPDC1, AL359894.1,
AL117353.1, LINC03102, CTH, ENSG00000224493, RABGGTB, SNORD45C, SNORD45B, MSH4, RNA5SP20, ZZZ3, FUBP1, DNAJB4, AC103591.3, RNA5SP22, LOC124904808, RPF1, SPATA1, GNG5, ENSG00000284882, ENSG00000289881, AC092807.3, ZNHIT6, SELENOF, AL121989.1, ENSG00000267561,
LINC01140, PKN2, GTF2B, KYAT3, RBMXL1, GBP2, AC093423.2, LRRC8C-DT, ZNF326, ENSG00000228175, RNU4-59P, EVI5, SNORD21, ENSG00000229052, RNA5SP53, DNTTIP2, MTATP6P13, MTCO3P21, MTND3P21, ENSG00000250890, ABCA4, AC092802.3, PALMD, FRRS1, RNU4-75P,
TRMT13, SASS6, DBT, ENSG00000215871, CDC14A, DPH5, DPH5-DT, S1PR1, RN7SKP285, RNPC3, RNPC3-DT, AL359258.2, EEIG2, GPSM2, TMEM167B, TMEM167B-DT, CFAP276, SARS1, PSRC1, MYBPHL, SORT1, AMPD2, GNAT2, AHCYL1, STRIP1,
LOC105378895, CEPT1, DRAM2, AL355816.1, LOC101928718, CAPZA1, AL603832.1, SLC16A1, ENSG00000226419, LRIG2, LRIG2-DT, RSBN1, PTPN22, DCLRE1B, AP4B1, HIPK1, SIKE1, ATP1A1-AS1, AL390066.2, CD58, MIR320B1, LINC02868, AL358072.1, TENT5C, TENT5C-DT,
LOC105378930, PHGDH, ADAM30, SEC22B, RNVU1-23, RNVU1-15, ENSG00000290121, RNVU1-2A, PEX11B, GNRHR2, LIX1L, HJV, LOC124904613, NBPF12, ENSG00000230832, RNVU1-8, ENSG00000283342, PRKAB2, ENSG00000180867, AC242426.2, RNVU1-3, SF3B4, MTMR11, OTUD7B, C1orf54,
RPRD2, TARS2, ECM1, ADAMTSL4, MIR4257, RN7SL600P, MCL1, LOC107985203, ENSA, LOC112268239, GOLPH3L, CTSS, SETDB1, PRUNE1, CDC42SE1, GABPB2, PIP5K1A, PSMD4, POGZ, MIR554, AL589765.4, AL589765.6, C2CD4D, ENSG00000234614, THEM4,
S100A11, SPRR3, INTS3, AL513523.4, LOC101928059, RAB13, ENSG00000285641, TPM3, UBAP2L, LTAP1, AL162591.2, ADAR, PBXIP1, SHC1, CKS1B, MIR4258, SLC50A1, MUC1, SCAMP3, CLK2, PKLR, FDPS, ASH1L, MSTO1, AL353807.2,
DAP3, YY1AP1, GON4L, ARHGEF2, ARHGEF2-AS2, LOC105371729, LAMTOR2, LMNA, TSACC, RHBG, MIR9-1, ENSG00000288835, IQGAP3, NAXE, BCAN-AS2, MRPL24, PRCC, LINC02772, SPTA1, OR6K1P, OR6N1, IFI16, AIM2, FCER1A, ENSG00000290105,
TAGLN2, DCAF8-DT, DCAF8, NHLH1, SLAMF6, F11R, ENSG00000228917, PFDN2, NIT1, DEDD, UFC1, B4GALT3, MPZ, SDHC, CFAP126, ENSG00000288670, AL592295.4, AL592295.5, FCGR2A, FCRLA, FCRLB, ATF6, ATF6-DT, OLFML2B, C1orf226,
UAP1, DDR2, MGST3, TMCO1, ENSG00000224358, ENSG00000234142, MAEL, ILDR2, MPC2, DCAF6, TIPRL, ENSG00000227722, BLZF1, NME7, SCYL3, KIFAP3, LINC01681, PRRC2C, ENSG00000236741, METTL13, SUCO, PRDX6-AS1, AL139142.1, SLC9C2, KLHL20,
SERPINC1, RABGAP1L, RABGAP1L-DT, CACYBP, LOC105371622, COP1, ENSG00000289589, AL358393.1, ENSG00000289573, ENSG00000228918, RGS16, NPL, DHX9, ENSG00000287808, TSEN15, EDEM3, NIBAN1, SWT1, TRMT1L, ENSG00000233583, IVNS1ABP, ENSG00000273004, SCARNA18B, RO60, UCHL5,
DENND1B, NEK7, LOC124904478, PTPRC, NR5A2, KIF14, RPL34P6, ELF3, ENSG00000234678, PPP1R12B, RABIF, KLHL12, ADIPOR1, TMEM183A, LINC01353, ENSG00000288925, BTG2, BTG2-DT, ATP2B4, LAX1, AL592146.1, ENSG00000226330, RBBP5, AC244034.2, RASSF5,
DYRK3, DYRK3-AS1, IL10, IL19, C1orf116, PFKFB2, YOD1, CD55, LOC124904498, CR2, LAMB3, UTP25, RNU5A-8P, SLC30A1, ENSG00000288738, NEK2, NEK2-DT, DTL, INTS7, LINC02608, NSL1, TATDN3, RPS6KC1, ENSG00000223869, ENSG00000229016,
LYPLAL1, LYPLAL1-DT, DUSP10, TAF1A, TAF1A-AS1, BROX, AIDA, TLR5, LOC124904522, FBXO28, LOC101927143, LBR, SRP9, TMEM63A, SDE2, ENSG00000289341, LIN9, STUM, CTSBP1, C1orf35, LOC101927401, H3-4, MIR4666A, H2BC27P, AL160004.1,
NUP133, ENSG00000223635, SPRTN, EXOC8, AL360006.1, LNCATV, AL732292.2, SNORA14B, TOMM20, TBCE, LOC124904559, EDARADD, HEATR1, MTR, FH, SDCCAG8, DESI2, SMYD3-AS1, ZNF670-ZNF695, ZNF670, SH3BP5L, MIR3124, ZNF672, AL513303.1, MANCR,
AKR1C3, LOC124900291, ENSG00000228291, TUBAL3, NET1, CALML3, TASOR2, GDI2, AL596094.1, FBH1, LINC02665, TAF3, CELF2, USP6NL, PROSER2, ENSG00000289920, DHTKD1, CDC123, NUDT5, FAM107B, DCLRE1C, MEIG1, VIM, COMMD3, COMMD3-BMI1,
PIP4K2A, ENSG00000279819, RN7SKP241, PRTFDC1, ENSG00000285859, ENKUR, ACBD5, LINC02652, ENSG00000232624, AL590068.1, HMGB1P7, ITGB1, ITGB1-DT, RNU7-77P, CREM, CCNY, ENSG00000271335, ZNF248, ENSG00000236514, SNORD3J, ENSG00000230555, AL450326.3, DEPP1, ZNF22-AS1, ZNF22,
MARCHF8, NCOA4, GDF10, HMGB1P50, ASAH2, AC069547.2, ENSG00000226200, ASAH2B, AL589794.2, TFAM, CCDC6, ANK3, AL592430.2, ENSG00000289834, ARID5B, RNU6-543P, JMJD1C, CTNNA3, AL133551.1, MYPN, ENSG00000234102, SLC25A16, ENSG00000213025, SUPV3L1, HK1,
PPA1, SGPL1, ENSG00000289738, UNC5B, SLC29A3, CDH23, RNU7-38P, ENSG00000289592, ASCC1, ANAPC16, DDIT4-AS1, ENSG00000231471, ANXA7, USP54, AC073389.1, SEC24C, LOC124902453, NDST2, VCL, ADK, AC063962.1, ENSG00000236797, RPS24, ZCCHC24, TSPAN14,
ENSG00000233703, CCSER2, RNU1-19P, MIR4678, MINPP1, ENSG00000286445, AL138767.1, PTEN, LOC105378415, IFIT3, PANK1, PANK1-AS1, AL157400.1, KIF20B, AL157400.3, RPP30, PCGF5, CPEB3, MARCHF5, IDE, KIF11, EXOC6, NOC3L, HELLS, CC2D2B,
ENTPD1-AS1, TLL2, RPS2P36, ARHGAP19, ARHGAP19-SLIT1, GOT1-DT, COX15, CUTC, ENSG00000285932, DNMBP, ERLIN1, CHUK, ENSG00000227492, OLMALINC, ENSG00000289301, SLF2, AL138762.1, KAZALD1, NPM3, OGA, ARMH3, LDB1, GBF1, C10orf95, C10orf95-AS1,
ACTR1A, ENSG00000166272, RPS15AP29, NT5C2, STN1, GSTO1, ITPRIP, ADD3, ADD3-AS1, SMC3, AL158163.1, AL157786.1, AL139120.1, NHLRC2, DCLRE1A, SHTN1, AC023283.1, TIAL1, RN7SL846P, SEC23IP, IKZF5, ACADSB, HMX3, ABRAXAS2, MIR4484,
LRRC27, STK32C, MTG1, SIRT3, PSMD13, NLRP6, IFITM2, ENSG00000288681, IFITM3, AC131971.1, NAP1L4, AC127526.4, NUP98, RHOG, STIM1, AC090587.2, ENSG00000255141, MMP26, ENSG00000231070, OR51T1, ENSG00000290651, OR52A1, HBB, HBD, ENSG00000229988,
ENSG00000290652, ENSG00000236248, HBG2, HBE1, TRIM5, ENSG00000270435, HPX, TAF10, AC091564.6, MRPL17, ZNF215, AC087280.2, PPFIBP2, EIF3F, RPL27A, SNORA3A, ENSG00000255159, DENND2B, DENND5A, Metazoa_SRP, ENSG00000254884, TMEM41B, ZNF143, ZNF143-AS1, WEE1,
RPL23AP65, ENSG00000289518, ENSG00000254719, SBF2, ENSG00000254554, AMPD3, ENSG00000289919, ENSG00000286959, USP47, ENSG00000254680, AC013549.3, LINC00958, BTBD10, AC021269.3, FAR1, RRAS2, PSMA1, CYP2R1, CALCP, MIR6073, SOX6, NUCB2, SAAL1, ENSG00000255254, HPS5,
GTF2H1, ENSG00000256464, UEVLD, NAV2-AS3, NAV2, PRMT3, AC006299.1, LGR4, LIN7C, BDNF-AS, KIF18A, METTL15, ELP4, IMMP1L, WT1, DEPDC7, CSTF3, CSTF3-DT, HIPK3, CD59, NAT10, CAT, ENSG00000289526, SLC1A2-AS1, COMMD9,
TRAF6, IFTAP, RAG2, TTC17, AC087276.2, AC068205.2, AC087521.4, ALKBH3-AS1, AC087521.3, TSPAN18, PEX16, LOC101928894, DGKZ, MIR3160-1, MIR3160-2, AMBRA1, ATG13, HARBI1, AC021573.1, NR1H3, ACP2, MADD, SLC39A13, CELF1, AC090559.2,
RNU5E-10P, KF459542.1, AGBL2, ENSG00000254518, SEPTIN7P11, APLNR, SLC43A1, RN7SL605P, UBE2L6, YPEL4, CLP1, MED19, TMX2, TMX2-CTNND1, BTBD18, CTNND1, LPXN, ENSG00000289621, LOC102723575, LINC02739, ENSG00000255139, RN7SKP192, TCN1, MS4A3, MS4A4E,
PTGDR2, TMEM138, CYB561A3, RAB3IL1, AP001363.2, SNORA57, CSKMT, ENSG00000255432, C11orf98, ZBTB3, WDR74, RNU2-2, LGALS12, MARK2, STIP1, SLC22A11, PPP2R5B, MAJIN, SNX15, ENSG00000254455, SPDYC, CAPN1, CAPN1-AS1, AP000944.1, SLC25A45,
NEAT1, ENSG00000278050, ENSG00000278144, ENSG00000289259, ENSG00000290061, MALAT1, MASCRNA, ENSG00000290026, EHBP1L1, ENSG00000289339, BANF1, EIF1AD, AP006287.2, RAB1B, YIF1A, RIN1, B4GAT1, B4GAT1-DT, SLC29A2, KDM2A, AP003419.2, POLD4, CLCF1, ENSG00000256514, AP003419.3,
AIP, ENSG00000283257, NDUFV1, AP003385.3, C11orf24, LOC105369363, ENSG00000255606, LTO1, FADD, PPFIA1, ENSG00000289074, ENSG00000290775, RNF121, XNDC1N, XNDC1N-ZNF705EP-ALG1L9P, NUMA1, LRRC51, LRTOMT, ANAPC15, AP003785.1, ENSG00000289625, ENSG00000256448, POLD3, RN7SKP297, OR2AT4,
ENSG00000284722, SLCO2B1, ENSG00000255280, DGAT2, DGAT2-DT, EMSY, INTS4, NDUFC2, NDUFC2-KCTD14, ENSG00000288853, AP003086.1, GAB2, LINC02728, PRCP, DDIAS, ENSG00000269939, DLG2, TMEM126B, PICALM, ENSG00000254699, EED, ENSG00000288809, HIKESHI, TMEM135, CTSC,
SMCO4, ENSG00000279454, ENSG00000279696, TAF1D, BKGD, ENSG00000284057, AP000786.1, ENSG00000280167, AMOTL1, ENSG00000245552, SESN3, CEP57, MTMR2, MIR1260B, MAML2, CCDC82, JRKL, PGR, ENSG00000282728, TMEM123, DCUN1D5, SLC35F2, CUL5, AP003307.1, ACAT1,
AP002433.1, ATM, C11orf65, POGLUT3, EXPH5, DDX10, RDX, FDX1, ENSG00000235286, CFAP68, FDXACB1, ENSG00000258529, TIMM8B, SDHD, ENSG00000255292, PTS, LOC101928940, REXO2, CEP164, AP000892.1, CD3D, AP001267.4, ARCN1, MIR6716, DDX6,
AP004609.1, VPS11, LOC124902769, HMBS, CBL, ENSG00000289553, POU2F3, ZNF202, ENSG00000290080, ENSG00000186268, OR8F1P, OR8B6P, ENSG00000227737, ENSG00000290694, OR8A2P, ENSG00000229386, ENSG00000290695, OR8Q1P, STT3A, CHEK1, ENSG00000288907, RPUSD4, SIRAL1, TIRAP, PRDM10,
PRDM10-DT, APLP2, NCAPD3, ACAD8, THYN1, ENSG00000256948, LOC102723544, AC007406.5, KDM5A, CCDC77, RNU4ATAC16P, RAD52, ENSG00000289832, AC005293.1, ENSG00000242444, AKAP3, ENSG00000255639, NDUFA9, ENSG00000276718, LPAR5, LRRC23, ENSG00000111671, RPL13P5, CLSTN3, SLC2A14,
RPS20P29, ENSG00000255885, C3AR1, NECAP1, ENSG00000279865, AICDA, M6PR, CD69, CLEC7A, GABARAPL1, ENSG00000255958, KLRK1-AS1, MAGOHB, YBX3, SMIM10L1, AC134349.1, ENSG00000256237, MANSC1, BORCS5, GPR19, APOLD1, HEBP1, HTR7P1, ATF7IP, WBP11,
C12orf60, AC007655.2, STRAP, EPS8, DERA, PYROXD1, SPX, CMAS, SOX5, RN7SL38P, DNAI7, ETFRF1, SSPN-AS1, AC022509.4, MRPS35, ENSG00000256377, RN7SKP15, AC022079.2, CCDC91, AC022364.1, ERGIC2, CAPRIN2, AC010198.1, ENSG00000256176, SINHCAF,
FLJ13224, ETFBKMT, ENSG00000276058, AMN1, AMN1-AS1, AC016957.2, BICD1, BICD1-AS1, AC048344.4, ENSG00000257643, YARS2, AC087588.3, TWF1, SLC38A2, AC025031.4, SLC38A4-AS1, AMIGO2, PCED1B, PCED1B-AS1, AC008083.2, ENSG00000257906, RPAP3, ENSG00000257433, SENP1, PFKM,
ASB8, DHH-AS1, DHH, LMBR1L, ENSG00000258017, TUBA1B, TUBA1C, ENSG00000258101, C1QL4, ENSG00000258104, FMNL3, ENSG00000257570, TMBIM6, NCKAP5L, BCDIN3D-AS1, SMARCD1, AC008147.1, LIMA1, TMT1A, ENSG00000289695, SLC11A2, TFCP2, POU6F1, ACVRL1, KRT8,
KRT18, TNS2-AS1, SOAT2, RARG, LOC122455340, SLC61A1, MYG1, AAAS, SP1, PRR13, ENSG00000257379, ENSG00000273658, PCBP2-OT1, TARBP2, AC023509.3, ATP5MC2, CALCOCO1, CBX5, SCAT2, HNRNPA1, ENSG00000289154, NFE2, MIR148B, ENSG00000289854, GTSF1,
TESPA1, NEUROD4, MMP19, RAB5B, IKZF4, PA2G4, AC034102.4, RPL41, MYL6B, MYL6, MYL6B-AS1, SMARCC2, AC073896.4, RNF41, CS, ENSG00000257303, PAN2, BAZ2A, ATP5F1B, PTGES3, ENSG00000258679, AC026120.3, STAT6, R3HDM2, INHBE,
MBD6, DDIT3, CTDSP2, LINC03235, GIHCG, ATP23, TAFA2, USP15, MIR6125, KICS2, ENSG00000243024, XPOT, RASSF3-AS1, RASSF3, TBC1D30, GNS, ENSG00000288591, AC026124.2, LOC105369187, TMBIM4, CAND1, RAP1B, ENSG00000289173, MDM2, LYZ,
FRS2, ENSG00000279551, RAB3IP, ENSG00000289283, PTPRR, TSPAN8, FAABTP, TBC1D15, AC025257.1, GLIPR1, PHLDA1, ENSG00000257839, NAP1L1, ENSG00000258304, ZDHHC17, CSRP2, PPP1R12A, PPP1R12A-AS1, AC090680.1, ENSG00000139323, GALNT4, ENSG00000270344, POC1B-GALNT4, LINC02391, EEA1,
ENSG00000257345, AC138123.1, ENSG00000257512, NUDT4, ENSG00000257252, SOCS2, SOCS2-AS1, CRADD, CRADD-AS1, LOC105369911, LOC100287148, VEZT, FGD6, FAM149DP, USP44, SNRPF, SNRPF-DT, NEDD1, RNU4-41P, LINC02453, TMPO, TMPO-AS1, SLC25A3, BLTP3B, ACTR6,
ENSG00000257489, GOLGA2P5, AC063948.1, CHPT1, WASHC3, NUP37, PARPBP, TXNRD1, CHST11, APPL2, TCP11L2, RIC8B, ENSG00000257545, TMEM263, TMEM263-DT, ENSG00000257221, CORO1C, AC007637.1, MYO1H, C12orf76, ANAPC7, HVCN1, AC002375.1, BRAP, ACAD10,
ENSG00000258373, ENSG00000257624, NAA25, TPCN1, SDSL, ENSG00000257359, AC079384.2, MAP1LC3B2, AC125603.3, AC125603.1, RNFT2, FBXW8, AC083806.2, AC084291.1, RFC5, AC131238.1, PEBP1, RN7SKP197, GCN1, PXN, RNU4-2, TRIAP1, GATC, RNF10, LOC128071547,
POP5, ACADS, OASL, LOC124903037, RNF34, KDM2B, ENSG00000256742, ENSG00000286586, PSMD9, ENSG00000256950, AC069503.4, CCDC62, OGFOD2, ABCB9, ENSG00000256028, ENSG00000280381, SBNO1, SBNO1-AS1, MIR8072, AC068790.3, MIR5188, DHX37, ENSG00000256128, AC079949.2, SLC15A4,
ENSG00000256906, RAN, AC137590.2, EP400P1, TPTE2-AS1, IFT88, LOC105370103, ENSG00000180172, MICU2, LOC124903134, MIPEP, PCOTH, PARP4, CPAP, ENSG00000223782, USP12, ENSG00000230641, AL136439.1, POMP, ENSG00000289569, ENSG00000225039, UBE2L5, AL353648.1, USPL1, HMGB1,
HSPH1, BRCA2, ZAR1L, N4BP2L2, PDS5B, CCDC169, CCDC169-SOHLH2, RFXAP, ALG5, EXOSC8, ELF1, RNU6-74P, DGKH, EPSTI1, ENSG00000226519, SMIM2-AS1, ENSG00000277831, TSC22D1, ENSG00000225727, GTF2F2, RN7SKP4, LCP1, ESD, ITM2B, RCBTB2,
FNDC3A, AL161421.1, CDADC1, ENSG00000288743, CAB39L, SETDB2, RCBTB1, TRIM13, KCNRG, ENSG00000176124, RNASEH2B, ENSG00000233672, INTS6-AS1, INTS6, RPS4XP16, RNY1P6, ENSG00000279677, ATP7B, NEK5, PCDH9, TBC1D4, MYCBP2, LOC127898562, RNA5SP33, RBM26,
RBM26-AS1, NDFIP2, NDFIP2-AS1, SPRY2, AL445255.1, ENSG00000289878, GPR180, RNA5SP36, UBAC2, UBAC2-AS1, GPR183, MIR623, TM9SF2, TMTC4, TPP2, METTL21EP, AL136964.1, PRECSIT, ENSG00000290808, MCF2L, ENSG00000289354, TTC5, AL356019.1, PIP4P1, PNP,
AL355075.3, RPS26P9, ANG, ZNF219, LOC100129923, HNRNPC, RPGRIP1, SUPT16H, LOC107984643, CHD8, TOX4, RAB2B, SALL2, ENSG00000256221, TRDJ3, TRAJ53, TRD-AS1, TRAJ21, TRAJ20, TRAJ17, TRAJ14, TRAJ13, DAD1, ABHD4, AC243965.2,
OXA1L, OXA1L-DT, MRPL52, LRP10, RBM23, ENSG00000237054, C14orf93, PSMB5, ACIN1, C14orf119, PABPN1, GMPR2, NEDD8, NEDD8-MDP1, KHNYN, CBLN3, STXBP6, LINC01551, AL133372.2, G2E3, SCFD1, COCH, ENSG00000258886, AP4S1, STRN3,
HEATR5A, HEATR5A-DT, EGLN3, SPTSSA, BAZ1A-AS1, SRP54, ENSG00000258704, ENSG00000151327, PPP2R3C, SLC25A21, SLC25A21-AS1, SEC23A, SEC23A-AS1, TRAPPC6B, PNN, FBXO33, LOC105370460, RRAGAP1, KLHL28, TOGARAM1, FKBP3, DNAAF2, NEMF, RN7SL3, RN7SL2,
AL627171.1, ENSG00000282885, ARF6, ENSG00000214900, ENSG00000289531, VCPKMT, L2HGDH, DMAC2L, SAV1, ENSG00000289866, PYGL, GNG2, RTRAF, PSMC6, GNPNAT1, GNPNAT1-DT, CGRRF1, ENSG00000285774, SAMD4A, DLGAP5, FBXO34, AL158801.3, NAA30, TIMM9, KIAA0586,
DAAM1, L3HYPDH, JKAMP, DHRS7, TRMT5, SLC38A6, HIF1A, ENSG00000288928, ESR2, AL161756.1, MTHFD1, ENSG00000234911, AKAP5, ZBTB25, ZBTB1, FNTB, MAX-AS1, MAX, AL355076.2, GPHN, EIF2S1, VTI1B, ENSG00000258531, DCAF5, AL391262.1,
LOC646548, COX16, TMEM183AP4, SIPA1L1-AS1, AC004828.1, RBM25, ENSG00000133961, AC005280.1, AC005280.2, ENSG00000285006, LINC02274, PTGR2, ENSG00000258653, MLH3, ZC2HC1C, ENSG00000242951, FLVCR2, IFT43, LINC01629, LINC02288, CIPC, SPTLC2, CEP128, STON2, ENSG00000258826,
HISLA, TDP1, EFCAB11, CALM1, ENSG00000287663, RPS6KA5, DGLUCY, CATSPERB, TRIP11, AL356017.1, ATG2B, GSKIP, VRK1, PPP2R5C, ENSG00000259088, ENSG00000289862, TRAF3, ZFYVE21, XRCC3, ATP5MJ, GPR132, NIPA2, TUBGCP5, UBE3A, MTMR10,
FMN1, SLC12A6, ENSG00000287973, ENSG00000261635, MIR8063, MEIS2, ENSG00000288808, LOC105370777, ENSG00000259269, SRP14, SRP14-DT, BMF, RNA5SP392, KNL1, RAD51, RAD51-AS1, OIP5, NUSAP1, RTF1, MIR626, AC073657.1, VPS39, ENSG00000261002, TMEM87A, GANC,
SNAP23, HAUS2, LRRC57, ENSG00000285942, TMEM62, TP53BP1, MAP1A, SERF2, MIR1282, HYPK, MFAP1, CTDSPL2, ENSG00000259595, EIF3J, EIF3J-DT, SPG11, TRIM69, AC051619.7, SHF, AC051619.8, ENSG00000235390, BLOC1S6, AC090527.3, CEP152, ENSG00000259700,
GALK2, COPS2, MIR4716, DTWD1, FAM227B, ATP8B4, TRPM7, LOC128092252, RPL32P30, ENSG00000273674, DMXL2, ENSG00000259712, AC023906.3, ATOSA, RAB27A, AC018926.2, PIGB, PIGBOS1, MNS1, ZNF280D, TCF12, ENSG00000285253, TCF12-DT, ALDH1A2, AC018904.2,
ENSG00000278513, ADAM10, RNF111, BNIP2, ENSG00000259238, ENSG00000240163, ENSG00000273721, ENSG00000286457, VPS13C, ENSG00000259251, TPM1, ENSG00000259498, RAB8B, USP3, AC007950.2, SNX1, CIAO2A, PPIB, CSNK1G1, TRIP4, AC100830.2, AC100830.3, OAZ2, SPG21, CLPX,
RNU5A-1, RNU5B-1, HACD3, DENND4A, ENSG00000289992, RAB11A, SNAPC5, MIR4512, LINC01169, AAGAB, IQCH, MAP2K5, MAP2K5-DT, SKOR1, RNU6-1, ENSG00000260657, RPLP1, U3, ENSG00000245750, ENSG00000289525, MYO9A, SENP8, PKM, ENSG00000261423, ADPGK,
AC090826.2, UBL7, UBL7-DT, ARID3B, SCAMP5, MAN2C1, SIN3A, IMP3, ETFA, ENSG00000278991, AC090181.2, TSPAN3, HMG20A, PEAK1, SNORA63, SKIC8, AC090607.5, IREB2, CTSH, ZFAND6, ENSG00000277782, ENSG00000259692, UBE2Q2P2, CPEB1-AS1, ENSG00000259315,
ENSG00000279758, RAMAC, TM6SF1, AC024270.5, WDR73, MRPS11, MRPL46, DET1, ISG20, MFGE8, LINC00928, AP3S2, IDH2, RN7SL346P, SEMA4B, NGRN, ENSG00000275674, LINC01585, FURIN, UNC45A, FAM174B, ENSG00000258741, ENSG00000272888, ENSG00000289200, CHD2,
MIR3175, ENSG00000280304, AC015574.1, ENSG00000251209, LUNAR1, TTC23, LRRC28, UBE2I, AC120498.9, UNKL, ENSG00000278987, EIF1P4, LOC101929566, AC004233.3, AC004233.1, ENSG00000289281, TNFRSF12A, CLDN6, ZNF213-AS1, AC108134.2, AJ003147.1, OR1F1, OR1F2P, ZNF200, ENSG00000279031,
NAA60, ENSG00000263212, DNASE1, CREBBP, ENSG00000275515, HMOX2, NMRAL1, CDIP1, ZNF500, SEPTIN12, SMIM22, UBN1, ENSG00000260289, AC018767.1, USP7-AS1, AC087190.2, CIITA, LITAF, ZC3H7A, AC010654.1, GSPT1, AC010333.3, CPPED1, PARN, NDE1,
AC026401.2, AC130651.1, CEP20, ENSG00000260430, KNOP1, IQCK, ACSM3, ANKS4B, LOC105371123, METTL9, OTOA, EEF2K, POLR3E, PLK1, ZKSCAN2, ZKSCAN2-DT, IL4R, AC106739.1, RNY1P10, AC145285.6, RABEP2, QPRT, SPN, KIF22, AC009133.4,
LOC112694756, AC012645.2, SEPTIN1, ZNF764, ZNF688, FBRS, SRCAP, SRCAP-AS1, MIR762HG, CTF1, AC135048.2, FBXL19, FBXL19-AS1, ENSG00000280160, VKORC1, ENSG00000255439, AC026471.4, VPS35, ORC6, MYLK3, PHKB, ITFG1, ENSG00000259918, SIAH1, CNEP1R1,
ACTG1P16, HEATR3, ENSG00000259843, BRD7, AC007493.2, CHD9, PSME3IP1, ARL2BP, ADGRG1, ADGRG3, AC018552.2, KATNB1, LOC388282, CFAP20, ENSG00000260927, ENSG00000260851, TK2, CKLF, CKLF-CMTM1, ENSG00000288854, TRADD, FBXL8, AC027682.4, GFOD2, CENPT,
THAP11, PSKH1, ENSG00000262962, NFATC3, RNA5SP429, HAS3, SNTB2, AC026474.1, CYB5B, AC012321.1, WWP2, ST3GAL2, IL34, ENSG00000279412, ENSG00000260156, TAT-AS1, AC009097.4, ATXN1L, AP1G1, IST1, AC009120.4, AC009120.5, MLKL, ZNRF1, CFDP1,
AC009163.7, KARS1, ENSG00000166848, ENSG00000287194, DUXB, ENSG00000278862, NUDT7, ENSG00000279129, AC027279.2, LINC01229, MAFTRR, C16orf46-AS1, PKD1L2, GAN, ENSG00000289067, CMIP, AC009063.1, AC040169.3, ENSG00000261471, AC092275.1, GSE1, ENSG00000268804, ZFPM1-AS1, ANKRD11, ANKRD11-AS2,
ENSG00000197912, TUBB3, AC092143.2, DRC4, SLC43A2, MIR22HG, ENSG00000262810, ENSG00000279040, AC090617.2, PAFAH1B1, AC087292.1, UBE2G1, MED11, AC091153.4, RNF167, RABEP1, ENSG00000282980, TXNDC17, KIAA0753, AC040977.1, RNASEK-C17orf49, RNASEK, BACC1, SLC16A13, DVL2,
GABARAP, ENSG00000279641, ZBTB4, ENSG00000181222, CD68, CHD3, ENSG00000275011, ALOXE3, SNORD118, MIR4521, BORCS6, LINC00324, CTC1, AC135178.6, RPL26, ENSG00000263809, ENSG00000288750, USP43, AC118755.2, SCO1, ADPRM, ELAC2, HS3ST3B1, MGC12916, ENSG00000230647,
MIR1288, UBB, AC093484.4, ENSG00000277108, SNORD49A, AC104024.4, AC055811.3, SMCR8, TOP3A, SPECC1, WSB1, LINC03146, ENSG00000266356, KSR1, ENSG00000263368, NLK, AC002094.4, ENSG00000279532, SPAG5, ENSG00000227543, TLCD1, AC010761.6, NEK8, TRAF4, AC010761.2,
AC010761.5, FAM222B, LOC101927018, MYO18A, ENSG00000263370, SSH2, AC023389.1, AC011840.3, ENSG00000279431, AC127024.2, CRLF3, ATAD5, RPS17P3, AC138207.9, EVI2B, RHOT1, LNCMB1, ZNF207, MIR632, PSMD11, AC005899.8, SPACA3, LIG3, RFFL, AC004223.2,
SLFN5, AC022916.1, ENSG00000267321, PEX12, TAF15, AC015849.2, CCL5, ENSG00000270977, MRM1, AATF, DUSP14, MIR4734, AC006449.6, AC006449.2, PSMB3, RPL23, SNORA21, MED1, ZPBP2, ENSG00000265799, MED24, NR1D1, WIPF2, RARA, CCR7,
KRT10, AC004231.3, KRTAP2-4, KRTAP9-3, KRT36, AC019349.1, KRT15, JUP, ODAD4, CNP, NKIRAS2, DNAJC7, KCNH4, STAT5B, AC099811.5, STAT5A, ATP6V0A1, ENSG00000267765, AOC2, BRCA1, NBR1, ENSG00000267002, LINC00910, ENSG00000288909, DHX8,
G6PC3, TMUB2, ASB16-AS1, GPATCH8, HEXIM2, ENSG00000224505, MAP3K14, CR936218.1, ENSG00000261575, RPS7P11, GOSR2, ENSG00000261886, ENSG00000262633, CDC27, MYL4, KPNB1, KPNB1-DT, LRRC46, MRPL10, PNPO, ENSG00000234494, NFE2L1-DT, SNX11, SKAP1-AS2, HOXB3,
HOXB4, UBE2Z, ENSG00000248278, IGF2BP1, AC091133.3, ZNF652, ZNF652-AS1, SLC35B1, AC015795.1, COL1A1, ENSG00000253102, SPAG9, NME1-NME2, NME1, COX11, STXBP4, PCTP, AC015912.3, AKAP1, MSI2, MRPS23, CUEDC1, AC015813.1, MIR4736, RNF43,
ENSG00000285897, ENSG00000290039, RNU1-108P, RNVU1-34, RAD51C, TEX14, IGBP1C, TRIM37, LOC124904039, PRR11, SKA2, MIR4729, CLTC, AC091271.1, VMP1, PTRH2, TUBD1, RPS6KB1, H3P42, PPM1D, BCAS3, BRIP1, INTS2, TACO1, STRADA,
CCDC47, DDX42, SMARCD2, ICAM2, ERN1, ENSG00000289957, SNORD104, SNHG25, SNORA50C, ENSG00000281311, TEX2, PECAM1, MILR1, POLG2, MIR3064, ENSG00000271779, ENSG00000289587, AC007448.5, PSMD12, RPL17P41, MIR4524B, MIR4524A, CDC42EP4, NT5C, NUP85,
MRPS7, GGA3, SLC25A19, AC011933.4, SAP30BP-AS1, WBP2, TRIM65, AC087289.2, ENSG00000228218, PRPSAP1, SNORD1B, SNORD1A, MXRA7, AC005837.4, SEPTIN9, TMC6, SOCS3, SOCS3-DT, CYTH1, AC100791.1, RPTOR, ENSG00000289764, ENSG00000280351, AC127496.5, PDE6G,
CCDC137, OXLD1, AC132872.3, NARF, NARF-AS2, ENSG00000279744, FOXK2, THOC1, ENSG00000263884, COLEC12, AP001178.3, YES1, ENSG00000132204, SMCHD1, CBX3P2, EMILIN2, ENSG00000289061, MYL12A, AP005329.3, MYL12B, MYL12-AS1, TGIF1, GAPLINC, ENSG00000177337, ENSG00000262001,
AP002478.2, AP005899.2, NDUFV2, ENSG00000265257, AP005899.1, TWSG1, AP001033.3, RALBP1, AP005432.1, AC006238.2, TXNDC2, NAPG, ENSG00000267165, PPIAP56, PTPN2, ENSG00000267239, MC5R, ABHD3, MIB1, GATA6, GATA6-AS1, RBBP8, AC090912.1, MIR4741, NPC1,
RPL23AP77, ENSG00000263829, DSC2, RNF125, ENSG00000263917, CCDC178, ENSG00000289867, ZNF397, AC007998.4, RPRD1A, ELP2, SLC39A6, ENSG00000288917, AC055840.1, TPGS2, KIAA1328, SIGLEC15, LOXHD1, HDHD2, SMAD2, C18orf32, AC100778.2, AC100778.3, MIR1539, AC105227.1,
SKA1, SMAD4, ENSG00000289868, MBD2, POLI, ENSG00000277324, LINC01929, FECH, NEDD4L, LMAN1, BCL2, CD226, ENSG00000266304, LINC02864, CNDP2, AC027575.2, ZNF236, AC068473.2, TPGS1, ENSG00000266933, BSG, KISS1R, TMEM259, RNU6-2, SBNO2,
NDUFS7, GAMT, RPS15, REXO1, ADAT3, SCAMP4, GNA15-DT, ENSG00000252408, EEF2, SIRT6, YJU2, ENSG00000280247, MPND, UBXN6, SEMA6B, DPP9, RPL36, LONP1, RFX2, ALKBH7, KHSRP, SH2D3A, ENSG00000267952, TRAPPC5, AC010336.6,
HNRNPM, ENSG00000279827, PRAM1, ZNF558, MBD3L1, AC008734.2, AC020931.1, ICAM4, ENSG00000266978, ICAM4-AS1, ICAM5, PDE4A, CDKN2D, ENSG00000267174, CCDC159, ZNF653, ENSG00000267477, ECSIT, ENSG00000289985, ZNF44, DHPS, ENSG00000285589, RTBDN-AS1, KLF1, TRMT1,
NACC1, YJU2B, NANOS3, RFX1, AC022098.4, ENSG00000266913, DNAJB1, TECR, MIR639, ADGRE3, ZNF333, HACL2, CYP4F12, UCA1, CLEC4OP, ENSG00000167459, OR1AB1P, TPM4, AP1M1, AC020911.3, ENSG00000290070, NR2F6, MRPL34, GTPBP3, SLC27A1,
ENSG00000273654, MPV17L2, AC005759.1, GDF15, MIR3189, REX1BD, NR2C2AP, SUGP1, MAU2, GATAD2A, ENSG00000259242, ATP13A1, AC011477.8, AC123912.2, ENSG00000274503, ERVE-5, LOC124904682, POP4, AC008738.1, ENSG00000289378, LSM14A, GRAMD1A, ENSG00000269303, HPN, FXYD3,
FXYD5, ENSG00000288731, ENSG00000289246, LIN37, WDR62, THAP8, ENSG00000280023, CAPNS1, ZNF146, ZNF565, ZNF566, ZNF566-AS1, ZNF529, ZNF529-AS1, ZNF790, ZNF345, ENSG00000291239, ZNF383, ZFP30, SIPA1L3, PPP1R14A, YIF1B, CATSPERG, GGN, MAP4K1-AS1,
FBXO17, PAF1, MED29, SUPT5H, TIMM50, ENSG00000187534, PSMC4, BLVRB, AXL, TMEM91, LYPD4, RPS19, DEDD2, ENSG00000279539, ENSG00000213904, ZNF575, ZNF227, ZNF235, APOE, ZNF296, ENSG00000267348, TRAPPC6A, BLOC1S3, PPP1R13L, ERCC1
